Organism: Mus musculus
Source: Enrichr library MGI Mammalian Phenotype Level 4 2024
Set type: genes associated with a phenotype
Resource: http://www.informatics.jax.org/

Genes (10):
Ampd3 Il6 Fto Ucp1 Lepr Letmd1 Mc4r Ffar3 Lep Nos1

Gene set: Abnormal Oxygen Consumption MP:0005288
